large cell carcinoma
Mus musculus, Alliance of Genome Resources disease annotations

A carcinoma that is composed of large, monotonous rounded or overtly polygonal-shaped cells with abundant cytoplasm.

Identifier: DOID:4552
Synonyms: large cell carcinomas
Parent terms: is a carcinoma
Child terms with annotated genes: large cell neuroendocrine carcinoma (1); lung large cell carcinoma (5)
Evidence codes: IEA electronic annotation

Associated genes (3):
- Prkca (protein kinase C, alpha): implicated via orthology, IEA based on PRKCA (Hsa)
- Strap (serine/threonine kinase receptor associated protein): implicated via orthology, IEA based on STRAP (Hsa)
- Met (met proto-oncogene, receptor tyrosine kinase): implicated via orthology, IEA based on MET (Hsa)

Further genes annotated to more specific terms (5):
Chrna5 Mill2 Mill1 Slc7a5 Ptpn13
